Alanine, aspartate and glutamate metabolism
Homo sapiens, miEAA, KEGG mature

microRNAs (569):
hsa-miR-6780a-5p, hsa-miR-203a-3p, hsa-miR-6893-5p, hsa-miR-7156-5p, hsa-miR-3973, hsa-miR-483-3p, hsa-miR-520f-5p, hsa-miR-6807-3p, hsa-miR-548ah-5p, hsa-miR-19a-3p, hsa-let-7b-5p, hsa-miR-331-3p, hsa-miR-6865-3p, hsa-miR-8082, hsa-miR-625-5p, hsa-miR-298, hsa-miR-767-5p, hsa-miR-8052, hsa-miR-7162-5p, hsa-miR-18b-5p, hsa-miR-6512-3p, hsa-miR-106a-5p, hsa-miR-5689, hsa-miR-3680-5p, hsa-let-7d-5p,
hsa-miR-302c-5p, hsa-miR-181b-3p, hsa-miR-520d-5p, hsa-miR-486-3p, hsa-miR-6845-3p, hsa-miR-6783-3p, hsa-miR-205-5p, hsa-miR-34a-5p, hsa-miR-4327, hsa-miR-4725-3p, hsa-miR-6805-3p, hsa-miR-4524b-3p, hsa-miR-3198, hsa-miR-125b-5p, hsa-miR-215-5p, hsa-miR-6742-3p, hsa-miR-24-3p, hsa-miR-193b-3p, hsa-miR-1255b-5p, hsa-miR-499b-3p, hsa-miR-3065-5p, hsa-miR-490-3p, hsa-miR-4769-5p, hsa-miR-200a-5p, hsa-miR-196a-5p,
hsa-miR-3689c, hsa-miR-7161-5p, hsa-miR-2276-5p, hsa-miR-181a-5p, hsa-miR-4309, hsa-miR-1200, hsa-miR-450a-1-3p, hsa-miR-342-3p, hsa-miR-548at-5p, hsa-miR-4420, hsa-miR-1913, hsa-miR-4649-3p, hsa-miR-5006-3p, hsa-miR-485-5p, hsa-miR-4520-5p, hsa-miR-7703, hsa-miR-6849-3p, hsa-miR-3675-5p, hsa-miR-3929, hsa-miR-509-3-5p, hsa-miR-548j-3p, hsa-miR-324-5p, hsa-miR-4755-5p, hsa-miR-1324, hsa-miR-5186,
hsa-miR-96-5p, hsa-miR-7110-3p, hsa-miR-8067, hsa-miR-767-3p, hsa-miR-548o-3p, hsa-miR-3163, hsa-let-7a-2-3p, hsa-miR-3200-3p, hsa-miR-4516, hsa-miR-125a-3p, hsa-miR-636, hsa-miR-4480, hsa-miR-3609, hsa-miR-149-3p, hsa-miR-4728-5p, hsa-miR-4676-3p, hsa-miR-224-3p, hsa-miR-549a-3p, hsa-miR-7856-5p, hsa-miR-516b-3p, hsa-miR-6735-3p, hsa-miR-367-3p, hsa-miR-590-3p, hsa-miR-93-3p, hsa-miR-4314,
hsa-miR-4303, hsa-miR-141-5p, hsa-miR-653-5p, hsa-miR-650, hsa-miR-155-5p, hsa-miR-330-3p, hsa-miR-6744-5p, hsa-miR-3185, hsa-miR-1226-3p, hsa-miR-6088, hsa-miR-7-5p, hsa-miR-6089, hsa-miR-122-3p, hsa-let-7i-5p, hsa-miR-6833-3p, hsa-miR-888-3p, hsa-miR-3184-3p, hsa-miR-6872-3p, hsa-miR-609, hsa-miR-199a-3p, hsa-miR-642a-5p, hsa-miR-548a-3p, hsa-miR-1286, hsa-miR-431-5p, hsa-miR-4682,
hsa-miR-4768-5p, hsa-miR-1468-3p, hsa-miR-1229-3p, hsa-miR-3681-5p, hsa-miR-548av-3p, hsa-miR-4796-3p, hsa-miR-101-3p, hsa-miR-4683, hsa-miR-5699-5p, hsa-miR-6892-3p, hsa-miR-6873-3p, hsa-miR-3612, hsa-miR-551b-5p, hsa-miR-4735-3p, hsa-miR-937-3p, hsa-miR-6888-5p, hsa-miR-4771, hsa-miR-495-5p, hsa-miR-4768-3p, hsa-miR-516a-3p, hsa-miR-126-5p, hsa-miR-522-3p, hsa-miR-379-5p, hsa-miR-4271, hsa-miR-329-3p,
hsa-miR-3190-3p, hsa-miR-3199, hsa-miR-181b-2-3p, hsa-miR-4647, hsa-miR-629-3p, hsa-miR-658, hsa-miR-4534, hsa-miR-4495, hsa-miR-4476, hsa-miR-210-3p, hsa-miR-5680, hsa-miR-383-5p, hsa-miR-484, hsa-miR-939-3p, hsa-miR-6847-3p, hsa-miR-5003-5p, hsa-miR-5685, hsa-miR-7850-5p, hsa-miR-147b-3p, hsa-miR-548l, hsa-miR-4709-3p, hsa-miR-561-3p, hsa-miR-142-3p, hsa-let-7g-3p, hsa-miR-4764-3p,
hsa-miR-23b-5p, hsa-miR-32-5p, hsa-miR-3188, hsa-miR-302a-5p, hsa-miR-541-5p, hsa-miR-1306-5p, hsa-miR-4660, hsa-miR-548g-5p, hsa-miR-320b, hsa-miR-365a-5p, hsa-miR-4520-3p, hsa-miR-519d-3p, hsa-miR-6511a-3p, hsa-miR-1184, hsa-miR-4745-5p, hsa-miR-3620-3p, hsa-miR-383-3p, hsa-miR-1301-3p, hsa-miR-4481, hsa-miR-4308, hsa-miR-7160-5p, hsa-miR-1298-3p, hsa-miR-665, hsa-miR-181b-5p, hsa-miR-4793-3p,
hsa-miR-4722-3p, hsa-miR-6849-5p, hsa-miR-93-5p, hsa-miR-20a-5p, hsa-miR-4430, hsa-miR-4650-3p, hsa-miR-6847-5p, hsa-miR-29a-3p, hsa-miR-5197-3p, hsa-miR-4646-5p, hsa-miR-18a-5p, hsa-miR-6738-3p, hsa-miR-144-3p, hsa-miR-6852-5p, hsa-miR-181c-5p, hsa-miR-8485, hsa-miR-3122, hsa-miR-6876-5p, hsa-miR-3173-5p, hsa-miR-4280, hsa-miR-25-5p, hsa-miR-200b-5p, hsa-miR-218-5p, hsa-miR-3179, hsa-miR-22-5p,
hsa-miR-6762-3p, hsa-miR-526b-3p, hsa-miR-6883-5p, hsa-miR-8066, hsa-miR-544b, hsa-miR-3691-3p, hsa-miR-2116-5p, hsa-miR-8073, hsa-miR-4713-5p, hsa-miR-3187-5p, hsa-miR-4306, hsa-miR-4644, hsa-miR-3689a-3p, hsa-miR-4434, hsa-miR-5701, hsa-miR-6826-3p, hsa-miR-548az-3p, hsa-miR-6781-3p, hsa-miR-1910-3p, hsa-miR-504-3p, hsa-miR-4677-5p, hsa-miR-520a-5p, hsa-miR-6856-3p, hsa-miR-4511, hsa-miR-3941,
hsa-miR-1343-3p, hsa-miR-221-5p, hsa-miR-4786-5p, hsa-miR-6864-3p, hsa-miR-6795-3p, hsa-miR-3928-3p, hsa-miR-4324, hsa-miR-7151-5p, hsa-miR-3529-5p, hsa-miR-6750-3p, hsa-miR-4670-3p, hsa-miR-21-5p, hsa-miR-423-5p, hsa-miR-7515, hsa-miR-128-3p, hsa-miR-4699-5p, hsa-miR-513a-3p, hsa-miR-769-5p, hsa-miR-1273h-3p, hsa-miR-6862-3p, hsa-miR-377-5p, hsa-miR-3672, hsa-miR-30b-3p, hsa-miR-6785-5p, hsa-miR-6895-3p,
hsa-miR-20b-5p, hsa-miR-4433a-3p, hsa-miR-3152-3p, hsa-miR-186-5p, hsa-miR-26b-5p, hsa-miR-98-5p, hsa-miR-7976, hsa-miR-571, hsa-miR-4690-3p, hsa-miR-455-3p, hsa-miR-5008-5p, hsa-miR-874-5p, hsa-miR-885-5p, hsa-miR-3912-5p, hsa-miR-6794-5p, hsa-miR-6514-5p, hsa-miR-3529-3p, hsa-miR-3129-5p, hsa-miR-4450, hsa-miR-548aw, hsa-miR-5007-5p, hsa-miR-302b-5p, hsa-miR-1976, hsa-miR-199b-3p, hsa-miR-3926,
hsa-miR-27a-3p, hsa-miR-196a-3p, hsa-miR-6828-3p, hsa-miR-5088-5p, hsa-miR-296-3p, hsa-miR-6740-5p, hsa-miR-4537, hsa-miR-324-3p, hsa-miR-1281, hsa-miR-5581-5p, hsa-miR-20a-3p, hsa-miR-25-3p, hsa-miR-6747-3p, hsa-miR-6782-5p, hsa-miR-5586-3p, hsa-miR-924, hsa-miR-5001-3p, hsa-miR-4452, hsa-miR-3911, hsa-miR-4772-5p, hsa-miR-30c-5p, hsa-miR-92b-3p, hsa-miR-6761-5p, hsa-miR-192-5p, hsa-miR-6860,
hsa-miR-943, hsa-miR-187-5p, hsa-miR-6791-5p, hsa-miR-17-5p, hsa-miR-183-3p, hsa-miR-183-5p, hsa-miR-3121-3p, hsa-miR-2113, hsa-miR-513b-5p, hsa-miR-505-5p, hsa-miR-7106-5p, hsa-miR-6878-5p, hsa-miR-143-3p, hsa-miR-452-5p, hsa-miR-548k, hsa-miR-3162-5p, hsa-miR-8055, hsa-miR-335-5p, hsa-miR-6881-5p, hsa-miR-1255a, hsa-miR-1288-5p, hsa-miR-4463, hsa-miR-5703, hsa-miR-23a-5p, hsa-miR-6728-5p,
hsa-miR-1285-3p, hsa-miR-4722-5p, hsa-miR-185-5p, hsa-miR-4520-2-3p, hsa-miR-1283, hsa-miR-8060, hsa-miR-5197-5p, hsa-miR-6784-3p, hsa-miR-6516-5p, hsa-miR-7851-3p, hsa-miR-3200-5p, hsa-miR-4738-3p, hsa-miR-4756-5p, hsa-miR-106b-5p, hsa-miR-6864-5p, hsa-miR-1303, hsa-miR-217-5p, hsa-miR-30c-1-3p, hsa-miR-6771-3p, hsa-miR-4758-3p, hsa-miR-1273h-5p, hsa-miR-181d-5p, hsa-miR-4526, hsa-miR-4770, hsa-miR-6508-5p,
hsa-miR-4783-3p, hsa-miR-452-3p, hsa-miR-3678-3p, hsa-miR-5691, hsa-miR-4694-5p, hsa-miR-19b-3p, hsa-miR-302d-5p, hsa-miR-3606-3p, hsa-miR-23a-3p, hsa-miR-4424, hsa-miR-3915, hsa-miR-140-3p, hsa-miR-6731-5p, hsa-miR-4323, hsa-miR-216a-5p, hsa-miR-4279, hsa-miR-1321, hsa-miR-4653-3p, hsa-miR-603, hsa-miR-548x-5p, hsa-miR-1-3p, hsa-miR-5187-5p, hsa-miR-548aj-5p, hsa-miR-3652, hsa-miR-4778-5p,
hsa-miR-524-5p, hsa-miR-3927-3p, hsa-miR-4692, hsa-miR-301a-3p, hsa-let-7e-5p, hsa-miR-2277-3p, hsa-let-7c-5p, hsa-miR-4297, hsa-miR-4458, hsa-miR-892c-3p, hsa-miR-552-3p, hsa-miR-653-3p, hsa-miR-5047, hsa-miR-2682-3p, hsa-miR-612, hsa-miR-6799-5p, hsa-miR-6727-3p, hsa-miR-4654, hsa-miR-1257, hsa-miR-509-5p, hsa-miR-940, hsa-miR-4738-5p, hsa-miR-520h, hsa-miR-606, hsa-let-7g-5p,
hsa-miR-548f-3p, hsa-miR-4448, hsa-miR-6779-5p, hsa-miR-6760-5p, hsa-miR-3194-3p, hsa-miR-200c-3p, hsa-miR-6818-3p, hsa-miR-4255, hsa-miR-4727-5p, hsa-miR-181c-3p, hsa-miR-548u, hsa-miR-3646, hsa-miR-6799-3p, hsa-miR-4667-5p, hsa-miR-3135b, hsa-miR-4739, hsa-miR-3660, hsa-miR-34b-3p, hsa-miR-744-3p, hsa-miR-646, hsa-miR-4446-5p, hsa-miR-4426, hsa-miR-4500, hsa-miR-16-1-3p, hsa-miR-146b-3p,
hsa-miR-6499-3p, hsa-miR-6807-5p, hsa-miR-873-5p, hsa-miR-520g-3p, hsa-miR-5582-3p, hsa-miR-3675-3p, hsa-miR-3689b-3p, hsa-miR-4790-3p, hsa-miR-4514, hsa-miR-4477b, hsa-miR-548e-3p, hsa-miR-3913-5p, hsa-miR-153-5p, hsa-miR-877-5p, hsa-miR-4477a, hsa-miR-204-3p, hsa-miR-548f-5p, hsa-miR-4755-3p, hsa-miR-4529-3p, hsa-miR-6867-3p, hsa-let-7a-5p, hsa-miR-6808-5p, hsa-miR-1304-3p, hsa-miR-525-5p, hsa-miR-4252,
hsa-miR-615-3p, hsa-miR-6884-5p, hsa-miR-1323, hsa-miR-661, hsa-miR-149-5p, hsa-miR-548c-3p, hsa-miR-200b-3p, hsa-miR-365b-5p, hsa-miR-548ar-3p, hsa-miR-6780b-5p, hsa-miR-30b-5p, hsa-miR-6511b-3p, hsa-miR-429, hsa-miR-593-3p, hsa-miR-4716-3p, hsa-miR-6720-5p, hsa-miR-122-5p, hsa-miR-100-3p, hsa-miR-6833-5p, hsa-miR-877-3p, hsa-miR-2115-3p, hsa-miR-18a-3p, hsa-miR-3161, hsa-miR-766-3p, hsa-miR-6739-3p,
hsa-miR-1909-5p, hsa-miR-4418, hsa-miR-363-3p, hsa-miR-8089, hsa-miR-500a-3p, hsa-miR-4662b, hsa-miR-27b-5p, hsa-miR-7162-3p, hsa-miR-7154-5p, hsa-miR-3606-5p, hsa-miR-6866-5p, hsa-miR-6857-5p, hsa-miR-593-5p, hsa-miR-548av-5p, hsa-miR-4292, hsa-miR-16-5p, hsa-miR-513c-3p, hsa-miR-3190-5p, hsa-miR-1199-5p, hsa-miR-6782-3p, hsa-miR-4437, hsa-miR-580-3p, hsa-miR-7114-3p, hsa-miR-6086, hsa-miR-630,
hsa-miR-30c-2-3p, hsa-miR-320a-3p, hsa-miR-6788-5p, hsa-miR-92a-3p, hsa-miR-4478, hsa-miR-1250-3p, hsa-miR-8085, hsa-let-7f-5p, hsa-miR-4700-5p, hsa-miR-124-3p, hsa-miR-4694-3p, hsa-miR-129-5p, hsa-miR-3622b-5p, hsa-miR-5189-5p, hsa-miR-99a-5p, hsa-miR-4494, hsa-miR-362-3p, hsa-miR-1827, hsa-miR-425-5p, hsa-miR-3192-5p, hsa-miR-4531, hsa-miR-4708-5p, hsa-miR-6887-3p, hsa-miR-1180-5p, hsa-miR-496,
hsa-miR-4257, hsa-miR-122b-5p, hsa-miR-6511a-5p, hsa-miR-4762-3p, hsa-miR-508-5p, hsa-miR-548s, hsa-miR-6831-5p, hsa-miR-8054, hsa-miR-5093, hsa-miR-6751-3p, hsa-miR-6513-5p, hsa-miR-4273, hsa-miR-4282, hsa-miR-499a-3p, hsa-miR-6741-3p, hsa-miR-17-3p, hsa-miR-561-5p, hsa-miR-6890-3p, hsa-miR-887-5p
